GO0048608 reproductive structure development
Mus musculus, miEAA, miRWalk GO mature

microRNAs (4):
mmu-miR-124-3p, mmu-miR-375-3p, mmu-miR-503-5p, mmu-miR-758-3p
